Organism: Homo sapiens
Source: Harmonizome dataset CTD Gene-Disease Associations
Set type: disease
Association: gene-disease associations by manual literature curation
Measurement: association by literature curation

Genes (1510):
EDN1, MYLK, CHD8, KEAP1, NFE2L2, POMC, GAST, CCK, CSF3, MTR, TNF, IL6, CASP3, BCL2, BAX, IL1B, ABCB1, TP53, CYP3A4, NOS2, CAT, PTGS2, CXCL8, CDKN1A, IFNG,
BCL2L1, RELA, CASP9, MPO, FOS, VEGFA, JUN, CCL2, IL10, MYC, CASP8, GSTP1, DDIT3, HMOX1, MAPK3, FAS, PARP1, TGFB1, CYP2C9, MAPK1, NFKBIA, AKT1, MMP9, ALB, SOD2,
CCND1, NFKB1, BIRC5, IL2, CYP1A2, GSK3B, EGR1, IL1A, ICAM1, STAT3, CASP7, BAK1, SLC22A2, ABCC1, CYP1A1, EGFR, MAPK8, VCAM1, RB1, PPARG, H2AX, CDKN1B, UGT1A1, AGT, ABCC2,
CYP2D6, PCNA, ABCB11, CTNNB1, CXCL1, HIF1A, HSPA5, GSTM1, CYP2C8, NR3C1, TNFSF10, MAPK14, CYP3A5, SOD1, BID, MCL1, IL4, XIAP, GPX1, CCL5, HSPA1A, NQO1, CLU, MMP2, GADD45A,
TNFRSF10B, IGF1, SERPINE1, CDK2, CCNB1, CYP2C19, ABCC3, MGMT, SPP1, PTGS1, PRL, ALDH1A1, DUSP1, EIF4EBP1, HSPA8, TH, F3, SLC22A6, CCNE1, FGF2, EGF, CCL3, KCNH2, GSTT1, GCLC,
INSIG1, NGF, MKI67, FN1, SLC22A1, NUPR1, SNCA, HSPB1, ABCC4, TOP2A, GDF15, BAD, SLC22A8, XDH, CTSL, FASLG, APP, CFLAR, HSPA1B, LEP, ABCG2, CXCL2, DPYD, IL18, PLAT,
TYMS, BDNF, IGFBP3, MAPK9, ATF4, SELL, CEBPB, RRM2, MMP3, SQSTM1, ATF3, CES2, TIMP1, FASN, TAC1, CASP1, CD36, BNIP3, LHB, GSR, EIF2AK3, XBP1, ERBB2, PPARA, MT2A,
MTOR, NR1I2, UGT1A6, GCLM, BCL2L11, NOS3, TNFRSF1A, EPHX1, CD44, DDIT4, MDM2, CYP2E1, IL12B, KRT8, CSF2, UGT2B7, UGT1A3, PPP1R15A, CDH1, CCN2, IL1RN, BRCA1, POR, CREM, CXCL10,
GFAP, REN, PLA2G4A, SLC22A7, CYP1B1, IKBKB, CASP6, NRP1, STMN1, HPGD, CCNA2, BBC3, HGF, BIRC3, ID2, TXNRD1, COL1A1, PRLR, TAGLN, CASP4, NPPB, PMAIP1, CD14, ODC1, SRC,
ASNS, TIMP2, FDFT1, SLC2A1, CYCS, AIFM1, PRNP, SPARC, HDC, GPX3, GAPDH, TNFSF9, TLR4, CDK1, GJA1, VIM, ATF2, CEBPA, FYN, RGS2, ALAS2, CYP2B6, TFRC, UGT1A8, RAD51,
TRIB3, LCN2, DRD2, MAPT, CHEK1, ANXA2, THBS1, ATF5, APEX1, GPT, ATM, CALCA, SLC2A3, FABP1, FKBP5, MSH2, CDKN2A, ANXA1, TYMP, EDNRB, S100A9, ACTA2, SLC22A5, HSF1, RGS4,
RPS6, GSTA4, NPPA, SGK1, ABCC6, BECN1, HMGB2, MT1A, HBB, MAP2, ADRB2, HSPD1, HERPUD1, CTSB, GSTM3, CDA, RAC1, CAV1, TGFA, CHUK, GDNF, ARL6IP5, CDKN1C, SCD, CDK4,
MBP, FMO1, GADD45B, CCNG1, MAP2K1, LPL, INHBE, BIRC2, CTSD, AKR1C3, IER3, RPS6KB1, HMGCS2, FOSB, CREB1, JUNB, ITGAM, BAG3, MAP2K6, LTF, HSP90AA1, ALAD, G6PD, AVP, IL1R1,
EGR2, PRDX2, CHEK2, TAP1, GADD45G, SERPINB2, KCNA5, MAOA, ANXA3, UNG, CCNG2, PRC1, CDC25B, SELE, HRAS, CASP2, CRYAB, HSPA9, PCK1, CALR, CCND2, KLF4, TUBB, EIF2A, IL12A,
TNFAIP3, E2F1, ADIPOQ, STIP1, SP1, GNAI2, GSTM2, APAF1, GPX2, NOX4, CITED2, GEM, MSMO1, GAMT, MAP1LC3B, DUSP6, FABP4, FOSL2, SLC7A11, FLT1, CCNE2, PDIA3, TXNIP, SRXN1, SERPINH1,
CCNB2, PRKCD, MARCKS, CEACAM1, APOE, SLC22A3, STAT1, HSD17B4, GAP43, GSTA2, SLC3A2, PHYH, PIGA, ACO2, NOS1, TPI1, SOCS3, HINT1, SREBF1, DHCR24, PPARD, RAF1, KDR, CCL20, HBEGF,
ATP1A1, TUBA4A, DIABLO, FADS2, S100A4, EHHADH, ACKR3, TRAF2, UGT1A10, PDE4B, GLRX, LDHA, AR, CYLD, BTG2, CHAC1, TIMP3, S100A8, CA2, FOXO1, GSTA3, EPCAM, EPO, TRAF1, CRP,
C3, SCARB1, B2M, ASS1, KRT18, ADM, ACHE, RAD50, IGF1R, LMNA, MMP1, ACACA, APOB, AURKA, HDAC4, ARF1, TAT, MAP2K2, HAL, BMAL1, IL23A, INSR, ESR1, APOA1, PTEN,
IL5, BIN1, GZMA, DNAJB1, SKP2, AKR1C1, IRS1, PTK2B, KDM4B, CCND3, CASP12, ERP29, SAT1, PLAU, OAT, HMGCR, ATP7A, COL3A1, NPY, CDC42, MCM4, ERN1, TGFB2, DHFR, CDK5,
YWHAE, PPIA, JAK1, IGFBP5, TJP1, NDUFS8, SRGN, IL15, MMP13, SLCO2A1, VLDLR, LDLR, PDGFRB, TGIF1, ARL4C, TNC, SERPINA1, RAMP1, GFRA1, GOT2, AKR1C2, CYP27A1, UGT1A7, PER1, HMGCS1,
TNFSF11, GSTA1, FMO2, PRKCE, HDAC1, FSHB, PENK, PRKCB, CPT1A, TNFRSF11B, TF, NFKB2, UBC, ALDOA, CYBB, NR1H3, JAK2, ANXA5, ANXA4, LIPC, DEPP1, SRM, FGA, PRDX6, UBE2C,
SULT1A1, NME1, CYP19A1, PRDX1, CXCL12, TXN, HSPE1, CP, EIF4E, DNMT1, CCN1, DMAC2L, MALAT1, HMGA2, TCF3, SLC22A9, ANGPT1, IDI1, INHBA, IGFBP4, GCH1, ACADL, S100P, GBP1, ATP7B,
HSPA2, PLG, MGST1, TFPI2, SLC6A6, CTH, ACO1, SLC22A4, PTMA, COL4A1, ABCB4, BMP4, TPM1, TFAP2A, SFXN1, MAP2K3, SERPINE2, TFPI, DRD1, MAPK10, PML, PARK7, PDK4, VDAC1, XRCC5,
ECHS1, KLF6, LOX, PDK1, UCHL1, PSAT1, CX3CL1, CDKN2C, AREG, G6PC1, MIF, MAP3K5, THNSL2, PTGES, OTC, HAO2, ADIPOR2, CXCR4, ENO1, DNAJA1, PRKCA, SRI, PLAUR, SERINC3, CDKN2B,
DUT, KIF20A, TRIM2, TGFBR2, CDKN3, ATP2A2, GHR, OGG1, ZEB1, RGS16, CANX, PPP3CA, SLC31A1, SLC27A2, CD40LG, ACSL3, DCXR, LAMC1, GSTA5, ITGB1, SLC29A1, LBP, LCAT, GLS, ENPP1,
HSD11B2, BTG1, GAD1, GCG, KPNA2, KIF23, PTK2, BCL2L2, RRM2B, PLIN2, PON1, ARNT, COL18A1, SFN, LTA, SLC22A11, CYP2A6, CDC6, FOSL1, PROC, LSS, ITPR1, BACH1, RPS19, ATG5,
FTH1, TGM2, RBM17, TUBB3, ALDH2, BTG3, MTUS1, ADK, SMOC2, UGT2B17, RELB, WEE1, CRH, EIF2S1, GGT1, GSS, MT1G, BCL6, ANGPTL4, GPX4, SLC47A1, PECAM1, PLCB1, PHLDA1, PROCR,
TMEM97, F2, SPHK1, UCP1, ADAMTS1, UGT1A9, KCTD12, TPMT, TFDP1, POLA1, WIPI1, TNFRSF19, TUBA1A, MT1X, C1S, AKT2, CAPN2, TAFA5, ALAS1, SLC16A1, PPARGC1A, NR4A1, MCAM, CYP27B1, CD55,
NR4A2, GNAS, ABL1, CDC25A, STAR, CPE, TSC2, ME1, PPP1R1B, VDR, MAPKAPK2, OGDH, ASAH1, SLC39A8, BACE1, ATR, NDRG1, IRS2, KIT, MAP4, CYC1, INS, HTRA1, BUB3, SESN2,
CLDN1, CNR1, ITGA2, VIP, PHGDH, PKLR, SLC30A1, NFATC3, ECH1, PMP22, TNNI3, EIF1AX, SNRPA1, CREBBP, FANCG, HNRNPA1, PDCD4, CD38, MT3, HMOX2, THY1, JUND, ALDH3A1, ST13, LYN,
RNASE4, IGFBP1, ENO3, NFIB, NASP, E2F3, CYB5R3, FGF1, HSPH1, PHB1, SCN5A, ERBB4, HTRA2, FHL2, FHL1, REL, FGF21, ECI1, RGS1, CDCA7, ETFB, MUCL1, SDC2, ACAT1, ZNF552,
VCAN, THRSP, CYP11A1, IGFBP2, ENC1, UCP2, VCL, DUSP4, OPTN, DDB2, IFNA1, COL4A2, NR1I3, CDC20, CYP24A1, SYP, PTX3, ENPP2, HNF4A, CKB, CYBA, ID3, NT5E, NES, CDC37,
CCAR1, WDR26, CYP7A1, NBN, MT1F, SPON1, GRPEL1, NREP, ERCC1, G0S2, AOX1, ANP32A, CD8A, PXN, TP53INP1, ADA, EARS2, ARG2, IL13, CD74, FCGR2B, SLC10A1, TXNL1, ACOX2, TDO2,
RRM1, NEDD9, PRKDC, HMMR, MCM6, SLC40A1, ACADM, IGSF11, SDC4, CXCL3, NFATC4, IER5, NOTCH1, HSP90AB1, A2M, GOT1, PDIA4, CBR1, XRCC3, MAPKAPK3, ARHGEF2, NRN1, ACOT4, LMNB1, TNFRSF12A,
RHOB, TSC22D1, SYNM, TEX261, GRB10, P4HA1, FDXR, IDH3A, F2R, SLC1A1, EMP1, OPRM1, NMT2, NDUFA5, FAM107A, TK1, CCL4, XRCC1, TOP1, TOB1, COQ8A, ABCA1, HSP90B1, HSD17B2, PDIA6,
CD9, EEF1G, GUCY1B1, LMCD1, PAICS, FTL, INA, TMPO, ATF6, ABCC5, ITGB5, CALB1, NOX1, MT1E, NCF1, MYH10, IL11, GPNMB, EP300, SHANK2, GABARAPL1, SQLE, DKK1, NCOA3, HAVCR1,
DFFA, AKR1A1, HLA-G, ARHGAP45, TTR, GSTT2, LDHB, GATA3, AADAT, CALB2, TANK, PRKCI, SLC12A3, SMOX, NR0B2, AKR1B1, SIGMAR1, PSAP, LCK, CD69, TUBB2A, INSIG2, ACTR3, PER2, CD151,
HADH, SCD5, STAT6, MAP2K4, CA3, DUSP10, LEPR, GUSB, TEK, IL3, CAMK2A, UBE2N, CSE1L, CDH3, CD274, NPM1, SYNCRIP, AXL, DBH, MT1M, SLC7A5, SLC5A5, BRCA2, NR3C2, DPP4,
CEBPD, C21orf91, BCL3, RELN, P2RX4, H4C3, RFC3, ARRB1, DPYSL3, BCR, HEPH, LMO7, NPR1, PCOLCE, RSRP1, ATP5F1B, ATP1B1, ARG1, MAFF, TXN2, AMPD3, SMAD4, SLPI, BUB1B, FABP5,
VGF, SET, MEOX2, CD40, S100A11, EIF5A, ARHGDIA, COL6A3, ABCG5, SLC11A2, MAOB, GART, ATP5PO, TCF7L2, FNBP1, RANBP1, CCS, DLC1, HSDL2, PF4, KCNMA1, PHLDA3, PHLDA2, LIG1, KLHL24,
PGAM1, MCM10, RCAN1, UGT2B4, SBSPON, CUX2, NCKAP1, TNFRSF10A, SLCO2B1, DGAT1, RIPK2, SDS, TGFBR3, CDCA3, DDHD1, PPIB, COL6A2, MXI1, RPA2, DHRS2, SLC46A1, CLDN7, EPAS1, VNN1, CDO1,
BLVRB, EZH2, LAMC2, SMAD2, CD80, NEFH, TSHB, GCNT2, DBF4, CMBL, NFIC, FEN1, TERT, DNAJC5, DEPTOR, SIVA1, AKR7A3, RORA, POU5F1, SDC1, ORM1, TSC22D3, SMPD1, IFI30, EIF1,
HSPA4, ITGA5, CCNA1, GH1, MCM7, CLDN4, PROM1, FAAH, SEPTIN4, PIK3R3, KAT2B, TOP2B, DNAJA2, SUCLG1, EDA2R, NFKBIZ, STAT5A, FOLR1, DNAJB9, DCK, IGF2, CHI3L1, GRB14, CHAF1A, MAP3K6,
RBPMS, PIR, KITLG, SAMHD1, MED13L, MCM2, NAMPT, MAD2L1, DBI, EIF5, FDPS, ACP5, GATA4, BOK, PALLD, ATG10, GATA5, RGN, SESN1, MSH6, CD58, RGS17, STK17A, LTBP2, PCCB,
CCL11, CDH2, CEL, CNN3, PTPRD, EIF4A2, ZBTB20, BLM, SOX4, SLC2A4, AHR, DST, NOCT, GPAM, CPT2, AURKB, CYB5A, ITGB2, NRG1, FBXO32, ABCA2, KIF2C, RAD54B, CRYAA, ZMYND8,
DUSP3, SMAD7, GRIA1, NTS, AQP3, RACK1, GRM1, ADCYAP1, UHRF1, NGFR, MAP3K1, CENPF, ARC, HDGF, ABTB2, MATN2, MTA3, FAM171A1, AMY1A, PLA2G2A, CTSH, KIFC1, IGFALS, KLF5, IGFBP7,
PTGER4, UGDH, VEGFC, YWHAG, CAPG, PLK4, CXCL11, TFF1, XRCC4, LRBA, HAMP, CD68, ERBB3, CBS, ALDOC, IRF1, GTSE1, LAMP2, TNS1, SLC20A1, STBD1, TUBG1, TUFM, TRIM63, LIMCH1,
CHD2, TJP3, PSMB3, AHCY, BARD1, NOLC1, NINJ1, IL7, TFF3, CPS1, BHMT, SFRP2, XPC, CLIC4, ACTB, POLB, SNAI2, TCP1, ACTG2, ABCA5, TSHZ1, SARS1, DYNC1H1, PSD3, MLLT11,
KLF12, ATP6AP2, SLC25A13, TRIM26, CUBN, NFIL3, IL15RA, PIK3R1, LGALS3, PSMB1, ERCC2, CRABP2, GRM5, UBE2I, STC1, PTPRF, MAL, HNF1A, EEF1A1, GSTO1, GRN, GJB1, HMGN3, MACF1, MBNL1,
ATG7, PLTP, SERPINA3, BUB1, ELN, ADH4, MLH1, CSF1, BDKRB1, SNAPC1, SYT7, WNK4, PRKAA1, PTP4A1, ACE, ACADVL, PSMC5, CADPS2, NEK6, COCH, CENPU, FNDC3B, TIPIN, PAK2, NUP58,
SRPX, DCN, GABRA1, RUNX2, HTATIP2, IL33, FST, RET, MCM5, CDC25C, HLA-DRB1, COX17, MERTK, PSMA6, PKM, OSBPL10, EXOC4, NHERF1, NAP1L1, NFAT5, NOL3, FMO3, KRT19, MYH7, COL1A2,
TNFAIP6, PPP3CB, UBA52, SSR3, UBE2D2, MEST, DDX21, P4HA2, SLC67A1, ACOT7, OAF, ACTC1, GRIA3, MGST2, MXD1, HOMER1, S1PR1, MIR497, RHOA, EPHX2, COL6A1, HSPA1L, ALDH1A3, ARRDC3, OSGIN1,
MUC1, SMURF1, PIGP, STX12, CHDH, MAPK12, COX6A2, BSCL2, ETV4, CYP26A1, PLK1, CXCL5, RRAS, PKP2, GAS7, DTYMK, KNG1, ACACB, BCAT1, SOCS1, RASD1, KLF9, GCK, CNTF, CCR3,
C8B, GRINA, GULP1, ATP5F1D, IL10RB, FLNC, EI24, UBE2B, RPS6KA2, BAAT, GULOP, NEFL, MAP3K8, PTGER3, COX4I1, UBA1, EPG5, RAB8A, CLPTM1L, SLCO4C1, KCNMB4, TTL, LYPLAL1, AIF1L, TLR2,
HNRNPL, TRIB1, BIK, RGCC, ADCY7, SULT1C2, STX3, HPCAL1, PPP3R1, NFE2L1, PPP1CA, FGB, NTRK2, SLC6A3, ACSL1, ANPEP, UPP1, TTK, DECR1, LIF, GSN, HDAC9, FMO4, NDUFV2, STRIP2,
CBX5, CLIC1, RIOK3, CDKN2D, RAD23A, CLDN2, IL2RA, APOA4, ITGAV, ETS2, EXO1, LPIN1, DRD3, TNFRSF1B, TRPV1, TUBA1B, PINK1, HDAC5, UGT1A4, HNRNPDL, LGALS8, CA12, FSCN1, FCGR2A, RUNX3,
WNT4, NEK2, YWHAZ, GSTM4, NDRG2, SLC1A5, RXRA, MGP, OCLN, PTGES3, CPSF6, SND1, ACOX1, CYP4B1, AKAP12, IFRD1, H6PD, NLRP3, NET1, RPS3A, MDM4, HSPB6, ETS1, BRAF, IL6R,
ACTA1, CAPN1, FANCL, YWHAH, MKNK2, DCAF8, METRN, POLG, MAP4K4, ALOX12, GZMB, NAA38, ADI1, LY96, SYNE1, MAP3K7, CDK7, STK39, RAD51AP1, CYP4A11, E2F8, GRIN2A, ZFAND2A, CLCN3, ISG15,
MAF, ESR2, DUSP2, PLA1A, GRK5, IRAK2, MT-CO2, CHST1, SGCE, CLPX, UCHL5, ACIN1, QPRT, TIMM13, GPHN, PGK1, FBN1, FGF7, GPC1, RFC5, ANKRD37, SHMT2, DBN1, SLC22A12, ATP5MC1,
HMGB1, SULT2A1, CYP2C18, TK2, NDUFS2, GLDC, YWHAQ, FSTL1, RRAS2, GNAL, LARP6, NIBAN1, LSP1, RAD17, VWF, LITAF, AQP1, ZBTB18, HSPB8, PSEN1, ELK1, EFNA1, PPT2, SLC23A2, GPAT3,
AMACR, HNRNPH1, ATP1B3, NME2, RAD23B, PPM1D, PGRMC1, CES1, NFATC2, MTHFR

Gene list: Gastrointestinal Diseases
Link: http://ctdbase.org/detail.go?type=disease&acc=MESH:D005767
